Organism: Mus musculus
Source: miEAA, GO Annotations indirect mature

microRNAs (76):
- mmu-miR-185-5p
- mmu-miR-490-5p
- mmu-miR-1192
- mmu-miR-592-5p
- mmu-miR-495-3p
- mmu-miR-24-3p
- mmu-miR-344d-3p
- mmu-miR-7b-5p
- mmu-miR-466p-3p
- mmu-miR-377-3p
- mmu-miR-15a-5p
- mmu-miR-128-3p
- mmu-miR-208b-3p
- mmu-miR-1897-5p
- mmu-miR-590-3p
- mmu-miR-758-3p
- mmu-miR-297a-5p
- mmu-miR-7a-2-3p
- mmu-miR-208a-3p
- mmu-miR-335-3p
- mmu-miR-541-5p
- mmu-miR-5112
- mmu-miR-669d-5p
- mmu-miR-223-3p
- mmu-miR-342-3p
- mmu-miR-362-5p
- mmu-miR-466f-3p
- mmu-miR-5125
- mmu-miR-425-5p
- mmu-miR-124-3p
- mmu-miR-190a-5p
- mmu-miR-503-5p
- mmu-miR-669n
- mmu-miR-132-3p
- mmu-miR-181b-5p
- mmu-miR-181d-5p
- mmu-miR-194-5p
- mmu-miR-467f
- mmu-miR-466c-3p
- mmu-miR-324-3p
- mmu-miR-203-3p
- mmu-miR-369-3p
- mmu-miR-149-5p
- mmu-miR-455-5p
- mmu-miR-3065-5p
- mmu-miR-129-5p
- mmu-miR-669f-3p
- mmu-miR-20a-5p
- mmu-miR-1199-5p
- mmu-miR-669h-3p
- mmu-miR-181c-5p
- mmu-miR-410-3p
- mmu-miR-374b-5p
- mmu-miR-466i-3p
- mmu-miR-26a-5p
- mmu-miR-136-5p
- mmu-miR-692
- mmu-miR-344e-3p
- mmu-miR-362-3p
- mmu-miR-7a-1-3p
- mmu-miR-3473a
- mmu-miR-329-3p
- mmu-miR-499-5p
- mmu-miR-9-5p
- mmu-miR-876-5p
- mmu-miR-882
- mmu-miR-34b-5p
- mmu-miR-17-5p
- mmu-miR-466b-3p
- mmu-miR-543-3p
- mmu-miR-34a-5p
- mmu-miR-5101
- mmu-miR-155-5p
- mmu-miR-669k-3p
- mmu-miR-181a-5p
- mmu-miR-30e-5p

microRNA set: nuclear androgen receptor binding (GO:0050681)
